Organism: Homo sapiens
Source: Probes & Drugs

Targets (6):
- GPR35 (G protein-coupled receptor 35): cellular pActivity 4.51
- HPGD (15-hydroxyprostaglandin dehydrogenase): biochemical pActivity 4.6
- MAPK1 (mitogen-activated protein kinase 1): biochemical pActivity 4.5
- ALDH1A1 (aldehyde dehydrogenase 1 family member A1): biochemical pActivity 4.55
- RORC (RAR related orphan receptor C): biochemical pActivity 4.65
- TSHR (thyroid stimulating hormone receptor): biochemical pActivity 5.1

Compound: MP-101
